Organism: Drosophila melanogaster
Source: FlyEnrichr library GO Biological Process GeneRIF
Set type: genes linked to the term through PubMed papers that mention both

Genes (13):
POSH, mTor, ncd, Pgam5, hpo, chic, Mms19, foxo, Jarid2, Lkb1, yki, AMPKalpha, Cdk7

Gene list: activation of protein kinase activity (GO:0032147)
